Organism: Homo sapiens
Source: DSigDB
Evidence: approved drug, ChEMBL activity

Targets (9):
- CYP2C9 (cytochrome P450 family 2 subfamily C member 9)
- DRD2 (dopamine receptor D2)
- HTR7 (5-hydroxytryptamine receptor 7)
- CYP1A2 (cytochrome P450 family 1 subfamily A member 2)
- POLI (DNA polymerase iota): Potency 79432.8 nM
- CBX1 (chromobox 1): Potency 79432.8 nM
- CYP3A4 (cytochrome P450 family 3 subfamily A member 4)
- CYP2C19 (cytochrome P450 family 2 subfamily C member 19)
- DRD1 (dopamine receptor D1): Potency 631.0 nM

Compound: clozapine
